Organism: Caenorhabditis elegans
Source: Alliance of Genome Resources disease annotations
Evidence codes: IEA electronic annotation

Associated genes (53):
- aco-1 (Cytoplasmic aconitate hydratase): marker via orthology, IEA based on IREB2 (Hsa), Ireb2 (Rno)
- bec-1 (Beclin homolog): marker via orthology, IEA based on Becn1 (Rno)
- cat-2 (Biopterin-dependent aromatic amino acid hydroxylase family profile domain-containing protein;Tyrosine 3-monooxygenase): implicated via orthology, IEA based on TH (Hsa) | marker via orthology, IEA based on Th (Rno)
- cat-4 (GTP cyclohydrolase 1): implicated via orthology, IEA based on GCH1 (Hsa), Gch1 (Rno)
- ced-3 (Cell death protein 3 subunit p17): implicated via orthology, IEA based on Casp3 (Rno)
- dat-1 (Sodium-dependent dopamine transporter): marker via orthology, IEA based on Slc6a3 (Rno)
- djr-1.1 (Glutathione-independent glyoxalase DJR-1.1): implicated via orthology, IEA based on PARK7 (Hsa), Park7 (Rno) | marker via orthology, IEA based on Park7 (Rno)
- djr-1.2 (Glutathione-independent glyoxalase DJR-1.2): implicated via orthology, IEA based on PARK7 (Hsa), Park7 (Rno) | marker via orthology, IEA based on Park7 (Rno)
- dop-2 (Dopamine receptor 2): implicated via orthology, IEA based on Drd2 (Rno), Drd3 (Rno)
- eat-16 (RGS domain-containing protein;Regulator of G-protein signaling 7): marker via orthology, IEA based on Rgs9 (Rno)
- eat-4 (Major facilitator superfamily (MFS) profile domain-containing protein;putative vesicular glutamate transporter eat-4): marker via orthology, IEA based on Slc17a8 (Rno)
- enol-1 (Enolase): marker via orthology, IEA based on Eno2 (Rno)
- fkb-2 (peptidylprolyl isomerase): marker via orthology, IEA based on Fkbp1a (Rno)
- gba-1 (Putative glucosylceramidase 1): implicated via orthology, IEA based on GBA1 (Hsa)
- gba-2 (Putative glucosylceramidase 2): implicated via orthology, IEA based on GBA1 (Hsa)
- gba-3 (Putative glucosylceramidase 3): implicated via orthology, IEA based on GBA1 (Hsa)
- gba-4 (Putative glucosylceramidase 4): implicated via orthology, IEA based on GBA1 (Hsa)
- grd-1 (Ground-like domain-containing protein): implicated via orthology, IEA based on Shh (Rno)
- grd-11 (GRounDhog (hedgehog-like family)): implicated via orthology, IEA based on Shh (Rno)
- grd-2 (Ground-like domain-containing protein): implicated via orthology, IEA based on Shh (Rno)
- gsk-3 (Glycogen synthase kinase-3): marker via orthology, IEA based on Gsk3a (Rno)
- gsr-1 (Glutathione reductase, mitochondrial): marker via orthology, IEA based on Gsr (Rno)
- gta-1 (putative 4-aminobutyrate aminotransferase, mitochondrial): marker via orthology, IEA based on Abat (Rno)
- hog-1 (HintN domain-containing protein): implicated via orthology, IEA based on Shh (Rno)
- hsp-1 (Heat shock protein hsp-1): implicated via orthology, IEA based on HSPA1A (Hsa)
- hsp-6 (Heat shock protein hsp-6): marker via orthology, IEA based on Hspa9 (Rno)
- irk-2 (Inward rectifier potassium channel irk-1): marker via orthology, IEA based on Kcnj11 (Rno)
- irk-3 (IRK_C domain-containing protein;Inward rectifier potassium channel C-terminal domain-containing protein): marker via orthology, IEA based on Kcnj11 (Rno), Kcnj8 (Rno)
- jnk-1 (Stress-activated protein kinase jnk-1): implicated via orthology, IEA based on Mapk8 (Rno)
- let-23 (Receptor tyrosine-protein kinase let-23;receptor protein-tyrosine kinase): marker via orthology, IEA based on Egfr (Rno)
- let-756 (Protein let-756): implicated via orthology, IEA based on FGF2 (Hsa)
- manf-1 (Mesencephalic astrocyte-derived neurotrophic factor homolog): implicated via orthology, IEA based on MANF (Hsa)
- mgl-3 (G-protein coupled receptors family 3 profile domain-containing protein): implicated via orthology, IEA based on Grm8 (Rno)
- mod-5 (Transporter): marker via orthology, IEA based on Slc6a4 (Rno)
- mppb-1 (Mitochondrial-processing peptidase subunit beta): implicated via orthology, IEA based on UQCRC1 (Hsa)
- nhr-6 (Nuclear hormone receptor family member nhr-6): marker via orthology, IEA based on Nr4a2 (Rno)
- nuo-2 (NADH dehydrogenase): marker via orthology, IEA based on Ndufs3 (Rno)
- pde-1 (Phosphodiesterase;putative 3',5'-cyclic phosphodiesterase pde-1): marker via orthology, IEA based on Pde1b (Rno)
- pink-1 (Serine/threonine-protein kinase pink-1, mitochondrial): implicated via orthology, IEA based on Pink1 (Rno)
- ptl-1 (Microtubule-associated protein): implicated via orthology, IEA based on Mapt (Rno)
- smf-1 (NRAMP-like transporter smf-1): implicated via orthology, IEA based on Slc11a2 (Rno)
- smf-3 (NRAMP-like transporter smf-3): implicated via orthology, IEA based on Slc11a2 (Rno)
- src-1 (Tyrosine protein-kinase src-1): implicated via orthology, IEA based on Src (Rno)
- src-2 (Tyrosine protein-kinase src-2): implicated via orthology, IEA based on Src (Rno) | marker via orthology, IEA based on Lyn (Rno)
- ucr-1 (Cytochrome b-c1 complex subunit 1, mitochondrial;Peptidase M16 C-terminal domain-containing protein): implicated via orthology, IEA based on UQCRC1 (Hsa)
- vdac-1 (putative voltage-dependent anion-selective channel): marker via orthology, IEA based on VDAC1 (Hsa)
- vglu-2 (Major facilitator superfamily (MFS) profile domain-containing protein): marker via orthology, IEA based on Slc17a8 (Rno)
- vglu-3 (putative vesicular glutamate transporter vglu-3): marker via orthology, IEA based on Slc17a8 (Rno)
- vhl-1 (von Hippel-Lindau tumor suppressor homolog): implicated via orthology, IEA based on Vhl (Rno)
- wrt-4 (Warthog protein 4 N-product): implicated via orthology, IEA based on Shh (Rno)
- wrt-7 (Warthog protein 1): implicated via orthology, IEA based on Shh (Rno)
- zmp-5 (Peptidase metallopeptidase domain-containing protein): marker via orthology, IEA based on Mmp3 (Rno)
- zmp-6 (Peptidase metallopeptidase domain-containing protein): marker via orthology, IEA based on Mmp3 (Rno)

Further genes annotated to more specific terms (228):
hsp-110, akt-1, atg-9, exc-14, npr-24, ser-2, acr-15, unc-26, glo-1, sdha-1, cest-2.3, cpr-6, mgl-2, arx-5, ceh-16, dlg-1, dbn-1, sel-5, miro-1, spp-8, faah-1, daf-12, atx-3, catp-7, gon-2,
ipla-3, lin-1, mdl-1, C02D5.4, catp-5, ttr-33, pdr-1, tyra-3, cpr-9, daf-2, vps-35, dop-3, gpi-1, eat-2, rtcb-1, akt-2, vps-34, ZK1053.6, rsr-2, sek-1, ptc-1, nab-1, W07B8.4, unc-30, smf-2,
Y71H2AM.20, mir-230, mir-65, glb-34, Y38E10A.8, scm-1, tppp-1, drp-1, polg-1, tor-2, faah-5, vha-7, mtrr-1, F32H5.1, amx-2, acr-7, F37B12.3, kcnl-3, abl-1, ZK185.2, hsf-1, nex-2, afd-1, C45B2.6, gsto-3,
tbh-1, nsf-1, gst-41, gst-44, mir-80, grk-1, ser-4, apl-1, sod-3, gst-25, let-92, acr-11, hsp-60, catp-6, cat-1, unc-38, dnc-1, gsto-1, rme-2, vps-13A, gyf-1, crt-1, unc-61, pcn-1, cpr-3,
faah-4, acr-10, mir-241, Y94H6A.12, sod-1, ace-4, cpr-5, unc-57, kcnl-2, ned-8, hgrs-1, C45B11.6, gst-1, pdxk-1, tbp-1, mtp-18, cox-10, dnj-25, ndua-13, mir-84, har-1, daf-16, bas-1, twnk-1, hlh-13,
ace-3, spp-10, ndub-8, gakh-1, glrx-10, basl-1, vha-20, acy-4, F56A4.4, unc-76, fpn-1.1, grk-2, acr-19, ifg-1, sod-2, yif-1, nhx-5, apg-1, unc-63, mir-238, hpk-1, hop-1, rme-8, mpk-1, htt-1,
cpr-4, lrk-1, ubh-3, gtl-1, gst-23, phac-1, fzo-1, T14B4.3, Y62E10A.6, acr-25, hmgr-1, acr-8, fcho-1, ida-1, kcnl-1, ubh-2, mir-50, ipla-2, gipc-1, sel-12, hda-6, mir-48, psd-1, cpr-1, pgk-1,
Y45G12C.3, gtl-2, mir-1, pmk-1, tdp-1, nhr-48, acr-16, mir-77, pgrn-1, atm-1, sod-5, unc-59, tsp-17, rskd-1, W01A11.1, vps-11, npr-4, aak-2, faah-6, hmg-5, glit-1, tdc-1, K07H8.2, aak-1, unc-32,
pak-2, F56A4.3, nduv-2, parp-1, vps-41, dop-1, mir-83, spcs-2, acr-14, glb-14, atg-7, cpr-8, ubh-1, ace-1, sdha-2, adh-5, acr-9, sir-2.1, rpt-2, mir-64, tif-1A, gst-10, gopc-1, gsto-2, cpr-2,
rab-39, sec-22, atx-2

Disease: Parkinsonism
A movement disorder that is characterized by disturbances of balance, gait and posture.
Identifier: DOID:0080855
Synonyms: autosomal dominant juvenile Parkinson disease; autosomal dominant juvenile parkinsonism; Autosomal Recessive Juvenile Parkinson Disease; Autosomal Recesssive Juvenile Parkinsonism; Chromosome 6 Linked Autosomal Recessive Parkinsonism; EPDF
Parent terms: is a movement disease; is a basal ganglia disease
Child terms with annotated genes: Perry syndrome (2); X-linked female-restricted neurodegenerative disorder with Parkinsonism and cognitive impairment (1); X-linked parkinsonism-spasticity syndrome (2); Lewy body dementia (24); secondary Parkinson disease (1); Parkinson's disease (238)
